Compound: ropsacitinib
Species: Homo sapiens
Database: Probes & Drugs

Targets (4):
- TYK2 (tyrosine kinase 2): inhibitor; biochemical pActivity 7.82
- JAK2 (Janus kinase 2): inhibitor; biochemical pActivity 7.13
- JAK3 (Janus kinase 3): biochemical pActivity 5.98
- JAK1 (Janus kinase 1): inhibitor; biochemical pActivity 6.42
